Organism: Homo sapiens
Source: miEAA, GO Annotations mature

microRNAs (1):
hsa-miR-29a-3p

microRNA set: positive regulation of wound healing (GO:0090303)
